AT1G01250 binding targets
Arabidopsis thaliana, Plant Cistrome DAP-seq (O'Malley et al. 2016)

Family: AP2EREBP
Product: Integrase-type DNA-binding superfamily protein
GEO sample: GSM1925016
Assay: DAP-seq on native, methylated leaf genomic DNA
Peaks: 725
Target rule: peak summit from 1,000 bp upstream to 200 bp downstream of the gene start

Genes with a peak near their start (231):
ABCB1, ABCG5, ABR1, ACO1, ADK1, ADS2, AKRP, AT1G01230, AT1G04200, AT1G05860, AT1G06148, AT1G06640, AT1G07920, AT1G11640, AT1G11850, AT1G13930, AT1G15825, AT1G15830, AT1G19960, AT1G20132, AT1G25320, AT1G25360, AT1G26640, AT1G26650, AT1G29470,
AT1G30475, AT1G32290, AT1G36150, AT1G49140, AT1G50920, AT1G55365, AT1G55630, AT1G62330, AT1G64490, AT1G72170, AT1G73750, AT1G76185, AT1G76740, AT1G77880, AT1G78040, AT2G01023, AT2G01680, AT2G01720, AT2G05590, AT2G16750, AT2G18540, AT2G19700, AT2G19710, AT2G20780, AT2G20784,
AT2G22900, AT2G25130, AT2G25760, AT2G33550, AT2G38870, AT2G40233, AT2G41760, AT2G42170, AT2G42320, AT2G45161, AT2G46120, AT2G46520, AT2G46535, AT2G47610, AT3G02740, AT3G03890, AT3G08810, AT3G09980, AT3G11591, AT3G13175, AT3G13500, AT3G15520, AT3G17130, AT3G18250, AT3G19370,
AT3G19990, AT3G24840, AT3G27120, AT3G29240, AT3G41761, AT3G41979, AT3G42148, AT3G42150, AT3G43583, AT3G44140, AT3G44950, AT3G45965, AT3G49230, AT3G52285, AT3G56120, AT3G57780, AT3G59052, AT3G60897, AT4G01400, AT4G01410, AT4G02420, AT4G03610, AT4G07965, AT4G09560, AT4G10270,
AT4G11870, AT4G12240, AT4G14290, AT4G14300, AT4G14530, AT4G15010, AT4G15120, AT4G18030, AT4G19410, AT4G20840, AT4G21740, AT4G22290, AT4G27720, AT4G29390, AT4G29400, AT4G34272, AT4G34412, AT4G34415, AT4G34480, AT4G36510, AT4G39838, AT5G01970, AT5G02450, AT5G02870, AT5G03030,
AT5G04170, AT5G10340, AT5G15581, AT5G20160, AT5G20225, AT5G35960, AT5G38720, AT5G38730, AT5G39410, AT5G40540, AT5G41450, AT5G50020, AT5G51900, AT5G53260, AT5G54970, AT5G61412, AT5G65580, AT5G66060, AT5G67455, ATMAP4K ALPHA1, AXR3, AXS2, BGAL3, BGLU3, BSK7,
BUBR1, CAK4, CCD7, CDC48C, CDI, CESA1, CINV1, CLC-D, CSI1, CYP71B10, CYP96A5, DEAR3, DPA4, EMB2730, EMB3135, ERD3, ERF11, EXPA12, FBW2, GALS1, GAUT9, GH9A1, GH9B18, GIK, GulLO1,
HPR3, HVA22E, IQD3, KEA4, LHCB6, LRS1, MCT2, MES6, MIR172b, MPK20, MRPL11, MSR1, MSR2, MTHFR2, MTO1, MUR3, NDF5, NEK3, NF-YB3, NP3, NRAMP2, OVA5, OVA9, PAD2, PAO3,
PDC3, PDF1.5, PDV1, PEX11C, PGL34, PIP1;4, PLA-I{beta]2, POM1, PPa4, PRA1.B1, PRA1.G1, PYL7, RAS1, RBL3, RIBA2, RKP, RLK902, ROC3, RPE, sks5, SLK1, SPPL5, SUVR4, TBL23, TPR3,
TRXF1, U2.2, XIB, XT2, YUC7, ZW9
